protein-containing complex destabilizing activity
Rattus norvegicus, Gene Ontology annotations

A molecular function that involves direct binding to one of the subunits of a protein-containing complex and promoting the dissociation of one or many subunits. This often happens by changing the conformation of the protein being bound, which decreases its affinity for the rest of the complex.

Identifier: GO:0140776
Parent terms: is a molecular_function
Child terms with annotated genes: actin filament severing activity (3); ATP-dependent protein disaggregase activity (6); microtubule destabilizing activity (7)
Aspect: molecular function
Evidence codes: IBA biological aspect of ancestor; IEA electronic annotation; ISO sequence orthology; ISS sequence or structural similarity

Genes annotated directly (4):
- Fignl1 (fidgetin-like 1): enables, ISS; ISO
- Mpo (myeloperoxidase): enables, IEA; ISO
- Notum (NOTUM, palmitoleoyl-protein carboxylesterase): enables, IBA; ISO
- Pcsk1n (proprotein convertase subtilisin/kexin type 1 inhibitor): enables, IEA; ISS; ISO

Further genes annotated to more specific terms (15):
Vps4a Katnal1 Fign Katna1 Cfl1 Hspa1b Fignl2 Hspa1a Hspa8 Spast Nsf Katnal2 Dstn Cfl2 Clpb
